Organism: Homo sapiens
Source: Enrichr library ENCODE Histone Modifications 2015
Set type: genes marked by a histone modification in a cell type, from ChIP-seq
Resource: http://genome.ucsc.edu/ENCODE/downloads.html

Genes (382):
ABHD11, ACOT13, ACTB, ACTG1, ANKRD30BL, APRT, ARF5, ARF6, ATG4B, ATP5ME, AUP1, AURKAP1, BICDL3P, C11orf24, C2orf76, CALR, CBX2, CCDC82, CCN2, CDK10, CDK9, CDKN1B, CDKN2AIP, CDX2, CEP43,
CITED2, CLASRP, CLDN4, COX5B, CREBZF, CSTF2T, CTSA, CYC1, DBI, DDIT4, DDX56, DELE1, DNAJB2, DNAJC22, DQX1, DUSP2, DYNLL2, EAF2, EBLN2, EEF1A1, EEF2, EGR1, EIF1, EIF1AD, EIF4A2,
EIF4G2, ELF3, EMG1, EPB41L4A-AS1, ERV3-1, ESRRA, EXOC7, EXOSC6, FABP1, FBRS, FBXL14, FCER1G, FIBP, FOS, FOXO3B, FTH1, FTL, GAPDH, GDF15, GLUL, GNL3, GSDMB, GSTP1, H2AX, HCFC1R1,
HES1, HILPDA, HLA-E, HM13, HNF1A-AS1, HPDL, HSPA8, HTRA2, HYPK, IHH, IL1R1, IMP4, INSIG1, INTS1, IQCB1, IRF2BP2, JMJD8, JRKL, KAT14, KAT5, KPNA7, KRT10-AS1, KRT18, KRT19, KRT8,
LAG3, LDHA, LEAP2, LINC00273, LINC00612, LOC100129726, LOC100130581, LOC100289511, LOC100506548, LOC100526771, LOC144571, LOC284801, LOC388796, MAF1, MCL1, METTL13, MFSD11, MIF, MIF-AS1, MIR1248, MIR1282, MIR1292, MIR130B, MIR1469, MIR150,
MIR17, MIR18A, MIR192, MIR194-2, MIR19A, MIR19B1, MIR20A, MIR21, MIR22, MIR26A2, MIR2861, MIR301B, MIR3131, MIR3189, MIR3648-1, MIR3687, MIR3939, MIR3944, MIR3960, MIR4273, MIR4647, MIR4658, MIR4721, MIR4754, MIR483,
MIR5047, MIR590, MIR636, MIR663A, MIR663B, MIR92A1, MIRLET7A1, MIRLET7D, MIRLET7F1, MKRN3, MRGBP, MRPL11, MRPL17, NEURL2, NFKBIA, NLK, NOP53, NOP56, P4HB, PBRM1, PCED1A, PHB1, PHB2, PIM3, PLIN2,
PPDPF, PPIA, PPP1R15A, PRSS22, PRSS8, PSMB5, PSMC3, PSMD8, PTBP1, PURB, PYCR2, RBM3, RBM8A, RETREG2, RIC8A, RNASEH2C, RPL10, RPL10A, RPL13, RPL18, RPL18A, RPL19, RPL23, RPL28, RPL29,
RPL3, RPL32, RPL35, RPL37, RPL38, RPL6, RPL8, RPS11, RPS12, RPS14, RPS16, RPS19, RPS2, RPS23, RPS26, RPS27, RPS3, RPS5, RPS6, RPS8, RPS9, RPSA, S100A10, SARS2, SCARNA12,
SCARNA16, SCD, SEC14L1, SELENOH, SEPHS2, SERINC4, SHARPIN, SLC13A3, SLC38A2, SLC3A2, SLC50A1, SLCO4A1, SMIM15, SNHG1, SNHG20, SNHG29, SNHG7, SNHG9, SNORA10, SNORA13, SNORA17A, SNORA17B, SNORA21, SNORA26, SNORA27,
SNORA28, SNORA31, SNORA33, SNORA3A, SNORA3B, SNORA4, SNORA51, SNORA52, SNORA55, SNORA5A, SNORA5B, SNORA5C, SNORA6, SNORA63, SNORA64, SNORA65, SNORA68, SNORA70, SNORA70G, SNORA71B, SNORA71C, SNORA71D, SNORA75, SNORA78, SNORA7A,
SNORA81, SNORA9, SNORD100, SNORD101, SNORD102, SNORD105, SNORD105B, SNORD110, SNORD117, SNORD119, SNORD12, SNORD124, SNORD12B, SNORD12C, SNORD139, SNORD15A, SNORD15B, SNORD19, SNORD2, SNORD20, SNORD22, SNORD25, SNORD26, SNORD27, SNORD28,
SNORD29, SNORD30, SNORD31, SNORD32A, SNORD33, SNORD34, SNORD35A, SNORD35B, SNORD37, SNORD38A, SNORD38B, SNORD42A, SNORD43, SNORD46, SNORD49A, SNORD49B, SNORD4A, SNORD4B, SNORD50A, SNORD50B, SNORD52, SNORD55, SNORD56, SNORD57, SNORD60,
SNORD65, SNORD68, SNORD72, SNORD82, SNORD83A, SNORD83B, SNORD86, SNORD88A, SNORD88B, SNORD88C, SNORD95, SNORD96A, SNORD97, SNX16, SNX19, SPHK2, SPR, SRSF2, SRSF5, SRSF6, TAF7, TARDBP, TDP2, TEX22, TGOLN2,
THAP4, THBS1, TMED9, TNFRSF12A, TOMM22, TRIM28, TRIM4, TUBA1B, TUBB4B, UBB, UBC, UBE2C, UBE2S, UCP2, UTP14C, VPS16, WDR97, ZBED6, ZFAS1, ZFP36L2, ZNF195, ZNF217, ZNF226, ZNF268, ZNF302,
ZNF510, ZNF544, ZNF550, ZNF551, ZNFX1, ZSCAN25, ZWINT

Set: H3K36me3 Caco-2 hg19
